ZNF598 (zinc finger protein 598, E3 ubiquitin ligase)
Homo sapiens, ChEA3 tissue library, lung

Content: genes co-expressed with the factor in samples of this tissue

Co-expressed genes (300):
TRAF7 CAPN15 SCRIB FBXL19 SCAF1 DVL1 ZNF768 RABL6 PCNX3 NELFB SLC2A4RG ZNF865 DDX54 BCL9L ENTR1 IRAK1 SPINDOC ATXN2L KLF16 MTA1 ESRRA NACC1 BOP1 INTS1 AKT1S1
ZMYND19 ATAD3A HSF1 LARP1 CIZ1 KLC2 ZNF787 CENPB KHSRP AXIN1 REPIN1 GCN1 SENP3 U2AF2 RPUSD1 NR2F6 SHMT2 MGAT4B PELP1 POLRMT PRR22 PPP1R14B FOXK2 STRN4 SLC25A22
ZNF205 TRIM28 RAB35 TELO2 RNF40 TCF3 CLUH AHCY SBF1 HIRA PES1 ZNF777 HNRNPL PYCR1 VARS1 ZNF512B WIZ ATXN7L3 TSSK5P TMEM250 RECQL4 HMGXB3 AP3D1 RPS6KA4 TTLL12
ZC3H18 CARM1 GANAB SOX12 ANAPC2 AGRN EIF4G1 PLCB3 LMNB2 PRPF19 UBALD1 SSRP1 MEN1 CNOT3 PPP6R1 ALYREF SAPCD2 GIPC1 PTBP1 GMEB2 BCAN SLC25A10 FGFRL1 RAI1 YKT6
BAG6 LRRC59 RAVER1 CEP170B MAZ SART1 FBRSL1 SLC27A4 RHBDL1 XAB2 LONP1 TRMT61A UBQLN4 RBM10 PTPA SMPD4 NOC2L FAM234A KLHL17 GNB2 SCYL1 CDK16 DUS1L HMGA1 PPM1G
SMARCD1 RCC2 PRR12 POLD1 GPRIN1 SETD1A TBC1D10B IFRD2 REXO1 BTBD2 CHERP SLC7A5 CCAR2 UBE2O HCFC1 HGS PKP3 MED22 TCOF1 TPD52L2 ARFGAP1 ZBTB12 ZNF282 LRFN4 LSM14B
ARHGDIA GJD3 EEF1G QSOX2 TMEM201 SAMD1 RPS2 LAMA5 TRAP1 SACK1G SAMD4B KRT80 CCT7 GIT1 YWHAG EIF4H ECI1 AP2A1 GSK3A NOL6 MTA2 CPSF1 P4HB KDM5C SACK1H
MOGS DLST SLC52A2 ANKRD52 MYPOP MEX3D ABHD16B TBL3 CBX8 ABTB2 PRRC2A RCC1L RPLP0 UBFD1 HDGF MRGBP PIK3R2 SMYD5 DAGLA EDC4 TMEM184B YTHDF1 GPS1 PABPC4 FAAP100
IER5L FBRS JPT2 MARK2 LLGL1 COASY TOR4A AJUBA RAC3 RPL8 CAD LASP1 HNRNPUL2-BSCL2 SHB EIF5A ARHGAP39 PKM SGTA ACTN4 DHX38 CHPF PRMT1 TRAF4 THAP4 PPP1R16A
MRPL12 CTDNEP1 CANT1 ENTPD6 TKT ISOC2 INF2 NSMF LRRC45 PVR C8orf82 PLEC SMARCB1 FSCN1 RANGAP1 RNF26 MARS1 RPS17 SLC16A3 GATAD2A SLC1A5 SLC33A2 SLC4A2 RRS1 BCAR1
TARS1 AARS1 CDCA5 EPHA2 YBX1 MAFG ERF LRP5 PRMT5 MICALL1 STK11 DNAAF5 PPP1R26 NIBAN2 PLK1 SLC7A1 DYNC2I2 MLST8 ZCCHC3 NUP188 EEF2 TARBP2 TSPAN17 SF3A2 UPF1
FLII GFER PSAT1 FTSJ3 PTGES2 MAST2 VAV2 RNF44 SNAPC4 ATP2A2 WDR5 DHX33 NOMO1 PAQR4 SMAD3 DBNDD1 TAF6L SNRNP200 ANKS6 POFUT1 FOXM1 TOMM40 NAT14 PHKA1 EIF3C
